Organism: Homo sapiens
Source: Harmonizome dataset HuGE Navigator Gene-Phenotype Associations
Set type: phenotype
Association: gene-phenotype associations by automated GWAS curation
Measurement: genetic association by text-mining

Genes (2):
CYP2D6, IL6

Gene set: Atrial Flutter
A type of atrial arrhythmia characterized by atrial rates of between 240 and 400 beats per minute and some degree of atrioventricular node conduction block. Typically, the ventricular rate is half the atrial rate. In the EKG; atrial flutter waves are observed as sawtooth-like atrial activity. Pathophysiologically, atrial flutter is a form of atrial reentry in which there is a premature electrical impulse creates a self-propagating circuit. (Human Phenotype Ontology, HP_0004749)
